Organism: Caenorhabditis elegans
Source: WormEnrichr library GO Biological Process AutoRIF Predicted zscore
Set type: genes predicted for the term from their co-expression with genes already linked to it

Genes (200):
F55A12.5 rcor-1 ZK688.5 puf-5 C27D9.1 puf-8 cye-1 gld-4 oma-2 tbc-2 C50E3.5 nemp-1 samp-1 memi-3 mre-11 smc-4 egg-6 chl-1 Y59A8B.21 R06C7.2 sep-1 D1044.6 rmh-1 F56C9.6 cey-2
F25G6.9 ubxn-6 mut-7 slfl-5 Y41D4B.4 npp-7 rnp-8 plk-3 zim-3 nefr-1 ufd-3 nmy-2 maco-1 wee-1.3 tbcd-1 chs-1 gfat-2 bath-40 cbd-1 larp-5 Y65A5A.2 inpp-4B egg-1 ima-1 him-1
F23D12.2 egg-2 rga-3 wdr-5.3 C32D5.10 ints-2 smc-6 C09D4.4 F31F6.2 duo-3 F26G1.1 K05C4.4 C01F1.6 F41H10.3 duo-1 dna-2 T07C4.3 dagl-2 glp-1 H04D03.2 xnd-1 mex-6 hpo-40 C50F2.2 zwl-1
gla-3 nos-1 F33E11.3 zif-1 sun-1 gld-3 orc-1 snpc-1.2 usp28 K09E3.7 mask-1 F31F6.1 puf-3 puf-7 dgtr-1 usip-1 F19B10.5 F26F2.7 ptr-2 pod-1 drp-1 cgh-1 ced-3 egg-3 Y56A3A.16
bltp-2 cdc-48.1 meg-1 deps-1 oops-1 dgk-4 elli-1 K11H3.4 mrp-4 F31F6.3 sumv-1 W06B4.1 uba-1 pid-5 lin-36 mel-28 rme-2 xpf-1 rskn-1 T19B4.5 met-2 R10H10.7 T21B10.3 F45F2.10 zyg-9
F56C9.10 ptc-1 H05L14.2 npp-10 npp-9 C06A1.4 sin-3 gls-1 cpg-1 K11H3.8 wago-1 T24D1.3 npp-14 par-4 lotr-1 mrp-7 kin-4 C50B6.3 aka-1 him-6 mex-5 athp-1 klp-19 memi-2 B0511.12
B0432.8 crml-1 efa-6 pold-1 ima-2 memi-1 rev-3 ifet-1 msh-6 T11G6.5 rict-1 wrn-1 Y43E12A.3 sqv-5 gsox-1 F46B6.5 pole-1 tim-1 kca-1 ztf-20 ntl-2.2 cec-10 K12D12.5 nte-1 hcp-1
pup-2 F54E12.2 mex-1 parp-1 zyg-11 acs-13 pgap-1 mip-2 Y57A10A.31 rad-54.L cpb-3 rtel-1 R07B7.2 sel-5 npp-6 par-3 R119.1 wago-4 clk-2 trcs-2 mip-1 lex-1 hrde-1 puf-11 M106.2

Set: mRNA cleavage (GO:0006379)
